Gene list: Secondary cell wall
Species: Homo sapiens
Database: Enrichr library Jensen COMPARTMENTS
Set type: proteins located in a subcellular compartment
Resource: http://compartments.jensenlab.org/

Genes (91):
SKAP2 DEGS1 COPS3 AHCY HHEX DNAJC22 TPO NFYB PPA1 EXOC7 PRR11 SND1 KIFC1 OPRK1 FOLH1 ALG11 TRS-AGA2 RETNLB CASP1 NDST1 EPX VTRNA1 CFHR1 HK1 KIF15
HRG TXK ADK KLHDC2 CDIPT BDKRB2 ETFA CMAS HIP1 AMELX UAP1 GLS BIK SAA4 RPL14 FOSL1 ISL1 NMUR2 CDSN LSM4 SPICE1 IRX1 CCR1 DEFB1 MASP2
MANBA ZNF318 UGDH COMT DHX8 ASZ1 PANX3 IRX5 ATOH7 ATP7B TUB TPX2 LARGE1 AGPS RRAGC SPG7 GALP COG2 PANX1 LPO CDC5L MGAT4C JMJD6 TGM1 AP1S2
MEOX2 ARAF GLS2 APEX1 MLST8 FLNC GREM1 PANX2 C4BPA IRX3 ELP6 IRX6 COBL UGP2 NT5M STAC3
